Organism: Rattus norvegicus
Source: miEAA, GO Annotations indirect mature

microRNAs (3):
- rno-miR-342-3p
- rno-miR-150-5p
- rno-miR-290

microRNA set: positive regulation of epidermal growth factor-activated receptor activity (GO:0045741)
